GO term: progesterone catabolic process
Species: Mus musculus
Database: Gene Ontology annotations
Description: The chemical reactions and pathways resulting in the breakdown of progesterone, a steroid hormone produced in the ovary which prepares and maintains the uterus for pregnancy. Also found in plants.
Identifier: GO:0006709
Synonyms: progesterone breakdown; progesterone catabolism; progesterone degradation
Parent terms: is a C21-steroid hormone catabolic process; is a ketone catabolic process; is a progesterone metabolic process; is a olefinic compound catabolic process
Aspect: biological process
Evidence codes: IDA direct assay; IMP mutant phenotype

Genes annotated directly (1):
- Akr1c18 (aldo-keto reductase family 1, member C18): acts upstream of or within, IDA (occurs in ovary) PMID:15471942; IMP (occurs in metanephros) PMID:15471942; IMP (occurs in ovary) PMID:15471942; IMP (occurs in adrenal gland) PMID:15471942
